Organism: Homo sapiens
Source: Gene Ontology annotations
Aspect: biological process
Evidence codes: IEA electronic annotation; ISS sequence or structural similarity

Genes annotated directly (1):
- CCR2 (C-C motif chemokine receptor 2): involved in, ISS; IEA

Further genes annotated to more specific terms (1):
FADD

GO term: positive regulation of CD8-positive, alpha-beta T cell extravasation
Any process that activates or increases the frequency, rate or extent of CD8-positive, alpha-beta T cell extravasation.
Identifier: GO:2000451
Parent terms: is a positive regulation of T cell extravasation; is a regulation of CD8-positive, alpha-beta T cell extravasation
Regulates: positively regulates CD8-positive, alpha-beta T cell extravasation
Child terms with annotated genes: positive regulation of CD8-positive, alpha-beta cytotoxic T cell extravasation (1)
